FOXA3 (forkhead box A3) (part 3 of 3)
Homo sapiens, UniBind robust binding sites

Method: ChIP-seq peaks with a well-placed motif match, within 1000 bases of a transcription start site; from most of the collection's experiments

Genes with a site, most supported first, continued:
ENSG00000243974, TBC1D23, AC129803.1, ADGRG7, SENP7, PCNP, CEP97, NFKBIZ, ENSG00000239828, BBX, LINC00636, CD47, PLCXD2, ENSG00000240766, PHLDB2, RMP64, NEPRO-AS1, BOC, ENSG00000241529, ENSG00000239280, NAA50, ZBTB20, ENSG00000241295, ZBTB20-AS4, AC026341.1,
ENSG00000288896, LINC03051, B4GALT4, COX17, POLQ, GOLGB1, ENSG00000288868, SLC49A4, HSPBAP1, MYLK, ENSG00000250174, AC022336.2, UMPS, ENSG00000288713, ITGB5, MIR5092, ENSG00000229048, ZNF148, ENSG00000289324, UROC1, CHCHD6, ABTB1, AC117480.1, ENSG00000290241, ENSG00000290001,
AC108673.2, CNBP, LOC105374101, ENSG00000206417, RPL32P3, MBD4, IFT122, ALG1L2, ENSG00000201827, SLCO2A1, LOC102724019, ESYT3, CEP70, ENSG00000249540, RASA2, TFDP2, XRN1, ENSG00000241592, DIPK2A, PLOD2, ENSG00000279320, PLSCR1, PLSCR5-AS1, HPS3, AC093001.2,
TM4SF1, TM4SF1-AS1, TM4SF4, ANKUB1, ENSG00000289524, AADAC, MBNL1, RPL21P42, SSR3, LINC00880, RSRC1, MLF1, MLF1-DT, IQCJ-SCHIP1, TRIM59, TRIM59-IFT80, SPTSSB, AC026353.1, RPL21P43, GPR160, SLC2A2, TMEM212, FNDC3B, RPS27AP8, TNFSF10,
ECT2, TBL1XR1, LOC124900562, PIK3CA, PIK3CA-DT, KCNMB3, TTC14, TTC14-DT, AC021055.1, DCUN1D1, B3GNT5, KLHL24, DVL3, AP2M1, MAP3K13, ETV5, DGKG, AHSG, HRG, ENSG00000197099, HRGP1, KNG1, ENSG00000226652, SNORA4, MASP1,
BCL6, ENSG00000289331, ENSG00000290021, AC092941.1, AC092941.2, AC022498.1, LPP, ENSG00000288794, ENSG00000224563, MB21D2, OPA1, EEF1A1P23, ENSG00000229155, LINC02028, LOC102724877, ENSG00000289385, ENSG00000214145, ENSG00000232873, ENSG00000231770, TMEM44, ENSG00000229334, FAM43A, RNU6-25P, ENSG00000282206, ENSG00000289929,
ENSG00000233487, MIR4797, BDH1, FYTTD1, RUBCN, DRC9, RPL35A, RNU6-621P, ENSG00000290937, PCGF3-AS1, FAM53A, MXD4, RNF4, ENSG00000249673, NOP14, GRK4, RGS12, TMEM128, ENSG00000289032, STX18, STX18-AS1, EVC, EVC2, JAKMIP1, C4orf50,
JAKMIP1-DT, WFS1, S100P, ENSG00000279859, ENSG00000282742, TBC1D14, TRMT44, SLC2A9-AS1, SLC2A9, NKX3-2, CC2D2A, ENSG00000286280, QDPR, NCAPG, DCAF16, LCORL, SLIT2, ENSG00000289849, PPARGC1A, ATP5MGP3, LINC02473, SOD3, CCDC149, RBPJ, ARAP2,
ARAP2-AS1, PGCKA1, TLR1, TLR6, KLHL5, WDR19, ENSG00000249207, UBE2K, RHOH, LINC02265, RBM47, TMEM33, ENSG00000249771, SPATA18, LNX1, ENSG00000250815, CHIC2, ENSG00000287534, SRD5A3-AS1, CRACD, AASDH, ENSG00000269921, ENSG00000283156, ENSG00000290817, PAICS,
PPAT, ENSG00000205682, LOC105377261, LOC100422188, YTHDC1, ENSG00000249472, UGT2B10, ENSG00000248547, ENSG00000249985, UGT2A3, ENSG00000251685, LOC100422020, UGT2B7, LOC642474, UGT2B11-AS1, UGT2B11, ENSG00000249763, ENSG00000250612, ENSG00000215110, ENSG00000249956, UGT2B4, UGT2A3P7, SULT1B1, SULT1E1, ANKRD17,
ALB, AFM, RASSF6, CXCL8, CXCL2, ENSG00000289241, BTC, PARM1, ODAPH, FAM47E, FAM47E-STBD1, AC034139.1, CCNI, ENSG00000289496, CXCL13, CNOT6L, ENSG00000289379, FRAS1, ANXA3, PRKG2, RASGEF1B, PLAC8, ARHGAP24, ENSG00000284968, HERC3,
FAM13A, LOC105377329, AC105445.1, STPG2, RAP1GDS1, ENSG00000214559, ENSG00000289532, MIR3684, AC019131.2, ADH4, ADH6, MTTP, PPP3CA, PPP3CA-DT, ENSG00000248161, NFKB1, ENSG00000224207, MANBA, UBE2D3, SLC9B2, ENSG00000248740, CXXC4, TET2, AIMP1, SGMS2,
LEF1, LEF1-AS1, MCUB, ELOVL6, LINC02945, ENSG00000243280, ZGRF1, LARP7, ANK2, METTL14-DT, SEC24D, ARLN, BLTP1, ENSG00000251526, LINC01091, FAT4, PLK4, LARP1B, PGRMC2, LOC101927259, JADE1, RN7SL382P, ELF2, ENSG00000288785, RNU6-506P,
RAB33B-AS1, MGST2, ENSG00000290022, MAML3, CLGN, ELMOD2, ENSG00000249661, TBC1D9-AS1, HSPD1P5, OTUD4, SMAD1, SLC10A7, SH3D19, FHIP1A, FHIP1A-DT, AC093599.1, TRIM2, ENSG00000288637, TLR2P1, FGB, FGA, FGG, PDGFC, ENSG00000250622, GASK1B,
TMEM144, ETFDH, C4orf46, PSME2P3, NAF1, TMEM192, RNY4P17, CLCN3, LINC01612, HMGB2, ENSG00000288728, SAP30-DT, AC019193.2, CDKN2AIP, ING2-DT, TRAPPC11, RWDD4, LOC124900824, ENSG00000249096, IRF2, IRF2-DT, AC099343.4, ACSL1, LRP2BP, ANKRD37,
PDLIM3, SORBS2, KLKB1, MTNR1A, ENSG00000272297, ENSG00000249539, ENSG00000249378, ENSG00000289879, ENSG00000248925, PDCD6, PDCD6-AHRR, MIR4456, ENSG00000279908, RNA5SP176, CFAP90, MTRR, FASTKD3, CMBL, MARCHF6, MARCHF6-DT, DAP, DAP-DT, DNAH5, MIR4637, MARCHF11,
MYO10, BASP1, BASP1-AS1, AC026785.3, ENSG00000249359, PURPL, ENSG00000259786, RNU6-1079P, SUB1, NPR3, AC034232.2, ENSG00000250767, LOC124900957, LIFR-AS1, ENSG00000250629, RICTOR, AC008964.1, LINC02104, SNORD72, CARD6, C6, SELENOP, ZBTB35, ENSG00000278487, NIM1K,
ENSG00000188850, MRPS30, MRPS30-DT, PARP8, ENSG00000289056, LINC02118, GPX8, SLC38A9, AC008391.1, MIER3, LOC101928505, RAB3C, PDE4D-AS1, PDE4D, PART1, ENSG00000273701, ENSG00000275634, DEPDC1B, ENSG00000287434, ERCC8, NDUFAF2, LINC02057, KIF2A, TRIM23, TRAPPC13,
SHLD3, MAST4, AC024581.1, AC093523.1, GTF2H2C, H2BL1P, TNPO1, ENSG00000249085, FCHO2, ENSG00000272081, LINC02230, ARHGEF28, AC116337.4, RPL27AP5, ANKRD31, ENSG00000242198, POC5, ENSG00000250574, F2RL1, ENSG00000289924, ARSB, RNY3P1, JMY, LOC124901013, THBS4-AS1,
FAM151B, FAM151B-DT, ZCCHC9, CKMT2-AS1, AC008885.2, VCAN, ADGRV1, LUCAT1, ARRDC3-AS1, NR2F1-AS1, NR2F1, ENSG00000278905, ENSG00000289274, RHOBTB3, AC099509.2, LNPEP, AC009126.1, RGMB, CHD1, LOC100289230, MACIR, ENSG00000251026, FER, PJA2, MAN2A1,
TMEM232, SLC25A46, STARD4-AS1, NREP, APC, REEP5, DCP2, CCDC112, LOC124901048, SEMA6A, SEMA6A-AS1, ENSG00000250678, DMXL1, ENSG00000249494, ENSG00000249600, LOX, SNCAIP-AS3, SNX24, CSNK1G3, ENSG00000249112, ENSG00000248752, ALDH7A1, PHAX, SPMIP10, LMNB1,
LMNB1-DT, CSF2, ENSG00000197536, ENSG00000283782, LINC02863, IL13, KIF3A, SEPTIN8, LEAP2, ATP6V0E1P1, ZCCHC10, ENSG00000287054, AC010307.3, ENSG00000250244, TCF7, CDKL3, UBE2B, ENSG00000273345, AC005355.1, JADE2, SAR1B, PITX1, PITX1-AS1, AC008406.3, LINC02900,
MACROH2A1, AC026691.1, TIFAB-AS1, IL9, LECT2, TGFBI, ENSG00000287067, CDC23, CDC25C, ENSG00000120709, MZB1, UBE2D2, EIF4EBP3, CD14, TMCO6, VTRNA1-1, ENSG00000292256, PCDHA7, PCDHB6, PCDHB10, AC005618.1, DIAPH1, ENSG00000254099, ENSG00000280047, FGF1,
ARHGAP26, NR3C1, MIR5197, ENSG00000285605, SH3RF2, GRXCR2, RPL35AP17, ENSG00000239602, FBXO38, ADRB2, ABLIM3, MIR145, PPARGC1B, ENSG00000251583, SLC26A2, RBM22, IRGM, GPX3, TNIP1, ENSG00000289970, CCDC69, GM2A, G3BP1, ATOX1, LOC100652758,
MIR378H, FAXDC2, HAVCR1, HAVCR2, SOX30, C5orf52, RNF145, AC134043.2, LINC01932, IL12B, ENSG00000249738, SLU7, MIR3142HG, LINC02159, CCNG1, ENSG00000254186, MAT2B, SPDL1, ENSG00000253213, LOC105377730, ENSG00000289170, ATP6V0E1, CREBRF, RNA5SP200, BOD1,
ENSG00000253959, ENSG00000253428, LINC01484, LINC01485, CPEB4, AC091393.2, SFXN1, ENSG00000280139, RNF44, RN7SL684P, SNCB, EIF4E1B, FGFR4, GRK6, NHP2, ENSG00000289726, RUFY1, MGAT4B, ENSG00000285865, ENSG00000278965, MAPK9, MAPK9-DT, CNOT6, AC008443.9, DUSP22,
ENSG00000287265, FOXQ1, GMDS, GMDS-DT, WRNIP1, MIR4645, SERPINB6, RPS25P7, ENSG00000216657, AL136361.1, ENSG00000203498, RREB1, DSP, DSP-AS1, EEF1E1, LOC105374910, ENSG00000265818, AL138885.2, AL138885.3, GCNT2, MAK, AL445430.2, ENSG00000233656, AL008729.2, ENSG00000145979,
ENSG00000289257, GFOD1, SIRT5, MCUR1-AS1, JARID2, ENSG00000271888, ATXN1, ENSG00000229931, FAM8A1, ENSG00000286885, DEK, RNF144B, CDKAL1, AL031767.1, NRSN1, MRS2, ALDH5A1, KIAA0319, C6orf62, SCGN, ENSG00000290217, SLC17A1, H2AC4, ENSG00000234816, H2BC3,
H4C3, H1-4, ENSG00000291338, H2AC10P, H2BC10, ENSG00000290789, H3C9P, LOC101928743, BTN3A2, BTN2A2, BTN3A1, BTN3A3, LOC105374988, ABT1, LINC00240, H2BC11, H2AC11, H2BC12, MIR3143, H2AC12, ZNF184, AL021918.5, LINC01012, H2AC13, H2BC14,
H2AC14, H4C11, H4C12, H2BC15, H2AC15, ZSCAN31, ENSG00000289467, ENSG00000290051, ENSG00000286819, Z98745.2, ENSG00000287279, LINC00533, ENSG00000224157, HCG15, HCP5B, RNF39, TRIM31, TRIM15, AL662873.1, ENSG00000236603, LINC02569, PRR3, GNL1, TUBB, HCG20,
DDR1, HLA-C, ENSG00000288813, MICA, MCCD1, DDX39B, DDX39B-AS1, SNORD84, AIF1, ENSG00000227198, ENSG00000204422, ENSG00000255552, MSH5, CLIC1, MSH5-SAPCD1, VWA7, SLC44A4, EHMT2-AS1, C2, ENSG00000244255, ATF6B, PPT2, PPT2-EGFL8, LOC100507547, ENSG00000285085,
GPSM3, PSMB8-AS1, PSMB8, PSMB9, RNY4P10, SLC39A7, RXRB, PFDN6, WDR46, MIR6834, RGL2, ENSG00000289100, TAPBP, BAK1, SPDEF, ATP6V1FP1, RPS10P13, BLTP3A, DEF6, FKBP5, BRPF3, ENSG00000246982, CDKN1A, DINOL, ENSG00000216412,
RNF8, ENSG00000204110, ENSG00000237947, ENSG00000290034, LINC01276, PGC, USP49, CCND3, TRERF1, ATP6V0CP3, RPL7L1, ENSG00000231113, GNMT, PEX6, KLHDC3, MEA1, SRF, DNPH1, SLC22A7, CRIP3, XPO5, POLH, MAD2L1BP, GTPBP2, EXOSC8P1,
LOC105375070, AL157371.1, LINC02537, LINC01512, LOC124901321, LINC03040, SCIRT, MIR4647, MEP1A, PTCHD4, AL353138.1, LOC100505985, TIAL1P1, IL17F, ENSG00000218363, EFHC1, CILK1, TINAG, DST, ENSG00000218617, PTP4A1, ENSG00000289911, PHF3, SCAT8, FAM135A,
FAM135A-AS1, MIR30A, EEF1A1, ENSG00000229862, CD109, CD109-AS1, IRAK1BP1, PHIP, AL356776.2, TTK, IBTK, TPBG, ENSG00000286875, UBE3D, LINC02535, HTR1E, AKIRIN2, RN7SL336P, ENSG00000237027, BACH2, ENSG00000260271, MIR2113HG, FBXL4, PNISR, ENSG00000228506,
RNU6-1106P, ENSG00000284999, RTN4IP1, QRSL1, ENSG00000289020, LINC02532, PDSS2, SCML4, RPL23AP50, ENSG00000287044, FOXO3, Z95118.2, RNU6-653P, SESN1, CEP57L1, SLC16A10, TRAF3IP2, FYN, LINC02527, TUBE1, FAM229B, LOC124901497, LINC02541, LINC02880, ENSG00000228624,
HS3ST5, ENSG00000287933, ENSG00000285446, ENSG00000216316, SERINC1, PKIB, ENSG00000279114, LOC124901391, HEY2-AS1, NCOA7-AS1, NCOA7, TRMT11, ECHDC1, KIAA0408, AL034349.1, SMLR1, EPB41L2, AKAP7, MIR548H5, LINC01013, ENSG00000280155, STX7, VNN3P, TBPL1, LOC128092253,
SLC2A12, SGK1, ENSG00000220378, LINC03002, AL121970.1, AL445190.1, AL023693.1, ENSG00000216519, MAP3K5, AL135902.2, NHSL1, CCDC28A, CCDC28A-AS1, CITED2, LOC102723690, VTA1, NMBR, AIG1, ENSG00000229017, ENSG00000289850, AL138916.2, UST, ENSG00000289045, GINM1, KATNA1,
RAET1E, ENSG00000285991, ULBP1, ENSG00000213091, AL355497.2, ENSG00000213087, ZBTB2, DCPH1, RMND1, CCDC170, SYNE1-AS1, AL590867.1, MIR1273C, ARID1B, AL355297.2, MIR4466, ENSG00000233044, TMEM242, ENSG00000271040, SRP72P2, AL627422.2, RPL21P69, IGF2R, LOC112267977, SLC22A3,
LPAL2, AL109933.5, MAP3K4-AS1, PACRG-AS1, LOC107986669, ENSG00000280057, MIR3939, CCR6, AL121935.1, AL121935.2, UNC93A, ENSG00000289838, AFDN, ENSG00000235994, FRMD1, AL606970.1, ENSG00000226445, AL049612.1, LOC101929614, FAM120B, ENSG00000288829, AL731684.1, AC073957.1, CHLSN, PSMG3,
CHST12, LFNG, MIR4648, TTYH3, RNU6-215P, FBXL18, SNORA80D, EIF2AK1, AC004895.1, USP42, DAGLB, ENSG00000244167, ENSG00000236414, COXFA4, AC007029.1, PHF14, AC004160.1, TMEM106B, TAS2R2, LOC105375170, LINC02889, POLR1F, SP4, ENSG00000290069, RAPGEF5,
IL6, LOC100506236, CBX3, HNRNPA2B1, SNX10, ENSG00000253552, HOXA5, ENSG00000286478, HIBADH, CPVL, CHN2, AC004593.2, ENSG00000235669, ENSG00000227014, MTURN, LOC105375216, ENSG00000196295, ENSG00000244480, AC005154.4, GARS1, INMT, INMT-MINDY4, SFRP4, STARD3NL, TRGV9,
YAE1-DT, YAE1, ENSG00000188185, C7orf25, COA1, LINC00957, ENSG00000285596, ENSG00000290758, NPC1L1, OGDH, H2AZ2, H2AZ2-DT, CCM2, ENSG00000290107, TNS3, UPP1, DDC, GRB10, EGFR-AS1, SNORA15, ENSG00000276650, BNIP3P11, ENSG00000152926, SNORA15B-1, RABGEF1P1,
LOC100996437, ENSG00000289015, RABGEF1, AC027644.3, ENSG00000232546, RPL31P38, SBDS, LOC100967223, ENSG00000270694, CLDN4, ELN-AS1, ENSG00000290729, CCDC146, ENSG00000214439, ENSG00000291121, RSBN1L, APTR, ENSG00000222024, GNAI1, AC003988.1, SEMA3A, ELAPOR2, TMEM243, RUNDC3B, SRI,
CFAP69, ENSG00000289836, AC002064.2, AKAP9, BET1, PPP1R9A, PON1, PDK4, ENSG00000231170, RNU6-532P, ASNS, KPNA7, ZNF394, ZKSCAN5, CYP3A51P, CYP3A43, GJC3, AC004522.3, LOC105375423, ZKSCAN1, ZNF3, MCM7, AP4M1, AC073842.1, TRAPPC14,
TSC22D4, PCOLCE, MOSPD3, POP7, EPO, EPHB4, MUC12-AS1, RN7SKP54, SERPINE1, CLDN15, FIS1, AZGP1P2, ENSG00000270249, PSMC2, ENSG00000235354, ENSG00000242154, HBP1, CBLL1, CBLL1-AS1, IMMP2L, ENSG00000180019, IFRD1, LOC128031837, ENSG00000288640, TMEM168,
SAMTOR, FOXP2, MDFIC, LINC01393, CAPZA2, ENSG00000275359, ENSG00000004866, ENSG00000277583, ENSG00000287829, ING3, CPED1, FEZF1, FEZF1-AS1, HYAL4, POT1, ENSG00000224897, ENSG00000289434, ENSG00000242588, ENSG00000273270, TSPAN33, AHCYL2, UBE2H, CEP41, AC008264.2, ENSG00000273297,
AKR1B10, CALD1, AC083870.1, TMEM140, STMP1, CREB3L2-AS1, RPS17P12, TRIM24, ATP6V0A4, UBN2, LUC7L2, FMC1, FMC1-LUC7L2, TBXAS1, BRAF, ENSG00000242703, AGK, AGK-DT, AC004918.4, SSBP1, WEE2-AS1, TRBV5-3, TRBV14, TRBV30, ENSG00000289938,
TMEM139, EPHA1, OR2F2, OR2F1, EZH2, ENSG00000286171, AC073140.2, RNY4, RNY3, RNY1, GHET1, ZNF398, ZNF282, ENSG00000288997, ACTR3C, LRRC61, ENSG00000188707, REPIN1, ABCB8, AC010973.1, SMARCD3, AC005486.1, NUB1, WDR86, WDR86-AS1,
ENSG00000240132, GALNT11, ENSG00000214106, PAXIP1, PAXIP1-DT, RBM33, RBM33-DT, AC009403.2, LOC389602, AC006357.1, ENSG00000243479, ENSG00000229365, UBE3C, DNAJB6, LINC01022, MIR5707, ZNF596, ENSG00000223508, AC004908.2, ENSG00000288985, FBXO25, ENSG00000279852, LOC124901872, ENSG00000291048, PRAG1,
LINC02950, ERI1, ENSG00000248538, MSRA, ENSG00000260093, AC034111.2, FDFT1, CTSB, ENSG00000255144, TRMT9B, DLC1, ENSG00000253257, AC011586.1, FGF20, ZDHHC2, SLC7A2, PDGFRL, MTUS1, MTUS1-DT, AC027117.1, FGL1, PCM1, ASAH1, SH2D4A, CSGALNACT1-AS1,
AC015468.3, XPO7, DMTN, NUDT18, PIWIL2, ENSG00000254064, AC087854.1, AC037459.4, EGR3, TNFRSF10B, TNFRSF10B-AS1, ENTPD4, ENSG00000253390, ADAM28, PPP2R2A, SCARA3, MIR3622B, MIR3622A, NUGGC, ZNF395, FBXO16, FZD3, RPL36AP32, INTS9, HMBOX1,
KIF13B, DUSP4, ENSG00000285601, LINC02209, MBOAT4, AC090820.2, UBXN8, WRN, PURG, AC067838.1, RNF122, AP006545.3, STAR, RNU6-323P, ENSG00000248585, DDHD2, LINC03042, AC069120.1, AC087518.1, ENSG00000289853, AP3M2, AC103724.3, POLB, SLC20A2, SMIM19,
AC103843.1, SPIDR, MCM4, PRKDC, SNTG1, ENSG00000289095, PCMTD1, ENSG00000228801, AC064807.2, ST18, SDR16C6P, ENSG00000287301, ENSG00000253821, AC104051.1, LINC01602, CYP7A1, CA8, ENSG00000253894, LINC00251, MTFR1, DNAJC5B, SGK3, NCOA2, ENSG00000288966, LACTB2,
XKR9, ENSG00000285579, TERF1, RDH10-AS1, AC111149.2, STAU2-AS1, LY96, RNU6-1300P, AC062004.1, PKIA-AS1, LOC124901966, ZBTB10, AC012533.1, ENSG00000253677, CHMP4C, E2F5, WWP1-AS1, COX6B1P6, TRIQK, RPL34P18, NDUFAF6, CCNE2, PLEKHF2, UQCRB, UQCRB-AS1,
ENSG00000270682, RPL30, ENSG00000288752, OSR2, AC016877.3, SPAG1, MIR4471, LOC124901990, AP003472.2, SLEAR, ZNF706, NACA4P, RPS12P15, KLF10, CTHRC1, ENSG00000253477, ENSG00000285982, OXR1, LOC101927413, SYBU, ENSG00000248050, EIF3H, UTP23, RAD21, RAD21-AS1,
MIR3610, MED30, MAL2, ENPP2, HAS2, ENSG00000253819, AC100872.2, AC068228.3, ZHX1, ATAD2, FBXO32, KLHL38, FAM91A1, ENSG00000253227, TMEM65, MRS2P1, TRIB1, ENSG00000253111, PCAT2, CCAT2, RNVU1-32, NDRG1, ENSG00000283197, LOC101927822, ENSG00000289405,
LINC02055, LOC105375781, AC107375.1, ENSG00000280326, PTK2, ENSG00000253266, ENSG00000280035, SLC45A4, TSNARE1, ENSG00000253196, RHPN1-AS1, SACK1H, IQANK1, MIR4664, PUF60, ENSG00000287222, PLEC, MROH1, HSF1, C8orf82, RPL8, MIR6850, ZNF250, C8orf33, DDX11L5,
AL161725.2, RNU6-1327P, KANK1, LINC01231, SPATA6L, RCL1, PLGRKT, BRD10, MIR4665, UHRF2, ENSG00000232946, AL513412.1, KDM4C, DMAC1, LURAP1L-AS1, MPDZ, AL162386.2, ENSG00000288876, ZDHHC21, FREM1, RPL7P33, PSIP1, CNTLN, MLLT3, FOCAD,
FOCAD-AS1, TUBB8P1, ENSG00000277653, AL451137.2, IFT74, IFT74-AS1, RIGI, B4GALT1-AS1, CHMP5, BAG1, NOL6, ENSG00000231991, UBE2R2-AS1, SNORD121B, ENSG00000227383, NUDT2, KIF24, GALT, ENSG00000258728, RUSC2, CIMIP2B, SIT1, CCDC107, RMRP, CA9,
SPAG8, TMEM8B, HRCT1, RNF38, ZBTB5, AL513165.1, FBXO10, ENSG00000291061, ENSG00000176007, ENSG00000243085, TMEM252, TMEM252-DT, PABIR1, FXN, ENSG00000285130, PTAR1, MAMDC2-AS1, KLF9, ENSG00000289159, TRPM3, C9orf57, ZFAND5, ENSG00000288865, LOC101927234, AL451127.2,
TRPM6, RFK, CEP78, ENSG00000289440, PSAT1, TLE4, UBQLN1, UBQLN1-AS1, QNG1, ISCA1, TUT7, ENSG00000235819, LOC105376127, AL353752.2, DAPK1, CTSL, LOC101927847, AL355607.1, AUH, ENSG00000233081, ENSG00000225511, ENSG00000290644, RNU6-714P, ZNF484, FGD3,
NINJ1, AL583839.1, PHF2, MIRLET7F1, MIRLET7A1, MIRLET7D, ZNF169, RNU6-669P, ENSG00000286850, MIR2278, AL807757.2, MIR6081, PTCH1, AL354861.3, HABP4, PRXL2C, ZNF510, CTSV, ENSG00000228957, TRIM14, MIR6854, MSANTD3, TMEFF1, PLPPR1, ENSG00000230328,
RNF20, PGAP4, ENSG00000270332, ENSG00000242111, NIPSNAP3B, RAD23B, KLF4, EPB41L4B, PTGR1, SHOC1, RN7SL430P, PTBP3, RPL32P22, ZNF883, ENSG00000291094, RNF183, ENSG00000227482, AMBP, KIF12, ORM2, WHRN, PSMD5, PHF19, GSN, DAB2IP,
RABGAP1, ENSG00000286718, STRBP, PSMB7, NR5A1, PPP6C, RABEPK, AL356309.2, ZBTB34, NIBAN2, STXBP1, CDK9, MIR3960, MIR2861, ST6GALNAC6, ST6GALNAC6-1, AL360268.2, SLC25A25, NAIF1, AL360268.1, PTGES2, MIR3154, SWI5, SLC27A4, ODF2,
SPTAN1, LOC101929270, PKN3, ZER1, SH3GLB2, ENSG00000204055, ENSG00000179082, AL353803.5, LOC124900275, LOC105376292, ENSG00000224988, ENSG00000288924, FNBP1, AL136141.1, EXOSC2, FIBCD1, PLPP7, PRRT1B, TSC1, GFI1B, RALGDS, RPL7A, SNORD36B, SNORD24, ADAMTS13,
CACFD1, BRD3OS, LOC107987142, GPSM1, SEC16A, C9orf163, NOTCH1, NALT1, MIR4674, SNHG7, SNORA17A, SNORA17B, ENSG00000281808, ENSG00000273066, RABL6, AL807752.2, MAN1B1, MAN1B1-DT, NELFB, BX255925.4, PNPLA7, PLCXD1, GYG2, ARSH, ARSF,
STS, PUDP, MIR4767, TBL1X, CLCN4, TCEANC, ASB9, CLTRN, ENSG00000285602, CA5BP1, CTPS2, RBBP7, SH3KBP1, RPS6KA3, ACOT9, SAT1, SAT1-DT, LOC127933115, KLHL15, ZFX, ZFX-AS1, ENSG00000231542, TAB3, DYNLT3, ENSG00000289570,
LINC03099, ENSG00000235685, MED14, ENSG00000234636, AC092268.2, MAOA, KDM6A, CHST7, RGN, ENSG00000235636, UXT, UXT-AS1, ZNF81, ZNF182, SPACA5, ENSG00000235350, SLC38A5, WDR13, WAS, PIM2, WDR45, ENSG00000288053, CLCN5, CCNB3, MAGED1,
FAM156A, KDM5C, PHF8, GNL3L, PFKFB1, FAAH2, SPIN4, AMER1, AL356317.2, YIPF6, ENSG00000289038, EFNB1, AL158141.1, IGBP1, KIF4A, PDZD11, GJB1, RHOG2P, MIR374A, MIR545, ATRX, MAGT1, TSPAN6, TIMM8A, GLA,
HNRNPH2, AL035427.1, TCEAL8, MORF4L2, ENSG00000231154, RNF128, RBM41, PRPS1, TSC22D3, ENSG00000225728, NXT2, ENSG00000237319, TMEM164, PLS3, PLS3-AS1, SLC6A14, DOCK11, IL13RA1, ENSG00000227864, RNY3P16, NKAP, ENSG00000282933, ENSG00000101883, NKAPP1, ZBTB33,
CUL4B, MCTS1, MEMO1P4, STAG2, ENSG00000232412, OCRL, LOC105373334, ZDHHC9, ENSG00000225046, SLC25A14, ENOX2, RAP2C, RAP2C-AS1, MBNL3, ENSG00000232068, MOSPD1, LINC02243, HTATSF1, L29074.1, FMR1, FMR1-AS1, ENSG00000274086, MTM1, BCAP31, HCFC1,
TMEM187, IKBKG, DKC1, FUNDC2, VAMP7, ENSG00000231988, ENSG00000114374, ENSG00000286009, TMSB4Y, ENSG00000290853, ENSG00000234620, TXLNGY, EIF1AY, TTTY10
